# Hypermagnesiuria

Organism: Homo sapiens
Source: DisGeNET, all sources
Class: Finding

Score 0.1 to 0.3 (6):
CASR, EGF, GNA11, CLDN16, CNNM2, CLDN19

UMLS: C2673443
